Set: SLIT2-IT1
Species: Homo sapiens
Database: Enrichr library lncHUB lncRNA Co-Expression
Set type: genes whose expression correlates most with the named gene across public RNA-seq samples
Resource: https://amp.pharm.mssm.edu/lnchub/

Genes (100):
ADAM20, ADAM32, ALMS1, ANKRD61, ARHGAP5, BRWD1, BRWD3, CCDC144A, CFAP47, CFAP54, CHIC1, CNTNAP5, CPLANE1, CUL5, DGKH, DGKI, DNAH7, ELOA2, ELOA3BP, ELOA3DP, ELOA3P, ERCC6L2, EXPH5, FAM24A, FSIP2,
GCNT7, GDAP2, GJA9, H2BC14, HAPSTR1, INPP4B, KCNRG, KIAA1328, KRABD5, LDHAL6B, LIN7A, LRRC9, MAK, MAN2A1, MBD5, MINDY2, MOB1B, MSH4, MTX3, NFAT5, OCLM, OR1B1, OR1L4, OR1L8, OR8B4,
OR8B8, PBOV1, PDE4D, PHC3, PIAS2, PIK3C2A, PLCZ1, PLEKHA3, POU5F2, PPM1L, RGPD5, RGPD6, RGPD8, RNF152, SHPRH, SLC16A7, SNX13, SPMIP2, SPRY3, STPG2, SYT10, TAS2R13, TAS2R19, TAS2R20, TAS2R30,
TAS2R31, TAS2R46, TAS2R50, TEX50, THSD7A, TMEM33, TYW5, UBE2Q2P16, UBN2, UNC13C, USP45, VPS13B, VPS13C, WDPCP, WDR74, YAF2, ZBTB20, ZFHX4, ZNF124, ZNF431, ZNF460, ZNF483, ZNF493, ZNF852, ZNF91
